acetyl methyl tetramethyl tetralin
Homo sapiens, Harmonizome dataset CTD Gene-Chemical Interactions

Link: http://ctdbase.org/detail.go?type=chem&acc=C033116
Set type: chemical
Association: gene-chemical associations by manual literature curation
Measurement: association by literature curation

Genes (7):
CYP17A1, AR, ESR1, PGR, ESR2, PPARG, CES1
